Organism: Gallus gallus
Source: Gene Ontology annotations
Aspect: biological process
Evidence codes: IEA electronic annotation; ISS sequence or structural similarity

Genes annotated directly (3):
- NSUN2 (NOP2/Sun RNA methyltransferase family member 2): involved in, ISS
- RNH1 (ribonuclease/angiogenin inhibitor 1): involved in, IEA
- TRDMT1: involved in, IEA

GO term: tRNA stabilization
Prevention of degradation of tRNA molecules.
Identifier: GO:0036416
Parent terms: is a regulation of tRNA stability; is a RNA stabilization; is a negative regulation of tRNA catabolic process
